microRNA set: alcohol dehydrogenase activity, zinc-dependent (GO:0004024)
Species: Mus musculus
Database: miEAA, GO Annotations indirect mature

microRNAs (1):
- mmu-miR-301b-3p
